microRNA set: SUCLG1
Species: Homo sapiens
Database: miEAA, miRTarBase mature

microRNAs (3):
hsa-miR-339-5p hsa-miR-423-3p hsa-miR-92a-3p
